microRNA set: purine nucleoside binding
Species: Mus musculus
Database: miEAA, miRPathDB GO Molecular function mature

microRNAs (1):
mmu-miR-3093-5p
